Gene set: Other disorders of thyroid
Species: Homo sapiens
Database: Enrichr library PheWeb 2019
Set type: genes mapped to variants associated with a trait
Resource: http://pheweb.sph.umich.edu/

Genes (25):
- ARID5A (AT-rich interaction domain 5A)
- CHORDC1 (cysteine and histidine rich domain containing 1)
- COG6 (component of oligomeric golgi complex 6)
- CRPPA (CDP-L-ribitol pyrophosphorylase A)
- FBXO5 (F-box protein 5)
- GPHN (gephyrin)
- IPMK (inositol polyphosphate multikinase)
- JRKL (JRK like)
- KCNIP4 (potassium voltage-gated channel interacting protein 4)
- KCNMB2 (potassium calcium-activated channel subfamily M regulatory beta subunit 2)
- KCNQ4 (potassium voltage-gated channel subfamily Q member 4)
- LRIG2 (leucine rich repeats and immunoglobulin like domains 2)
- MCTP2 (multiple C2 and transmembrane domain containing 2)
- MSR1 (macrophage scavenger receptor 1)
- NBPF12 (NBPF member 12)
- NRXN3 (neurexin 3)
- POT1 (protection of telomeres 1)
- RP11-147C23.1
- SLC44A1 (solute carrier family 44 member 1)
- TNFRSF19 (TNF receptor superfamily member 19)
- TSN (translin)
- UBASH3B (ubiquitin associated and SH3 domain containing B)
- WNT9A (Wnt family member 9A)
- ZEB2 (zinc finger E-box binding homeobox 2)
- ZWINT (ZW10 interacting kinetochore protein)
